# UNC119

Organism: Homo sapiens
Source: Harmonizome dataset Pathway Commons Protein-Protein Interactions
Set type: interacting protein
Association: protein-protein associations from low-throughput or high-throughput protein-protein interaction data
Measurement: association by data aggregation

unc-119 homolog (C. elegans). This gene is specifically expressed in the photoreceptors in the retina. The encoded product shares strong homology with the C. elegans unc119 protein and it can functionally complement the C. elegans unc119 mutation. It has been localized to the photoreceptor synapses in the outer plexiform layer of the retina, and suggested to play a role in the mechanism of photoreceptor neurotransmitter release through the synaptic vesicle cycle. Two transcript variants encoding different isoforms have been described for this gene. [provided by RefSeq, Jul 2008] (NCBI Entrez Gene Database, 9094)

Genes (95):
- RGL2 (ral guanine nucleotide dissociation stimulator like 2)
- EIF2S2 (eukaryotic translation initiation factor 2 subunit beta)
- BCR (BCR activator of RhoGEF and GTPase)
- RPS6KA5 (ribosomal protein S6 kinase A5)
- SERPINB9 (serpin family B member 9)
- PLPP2 (phospholipid phosphatase 2)
- NPHP3 (nephrocystin 3)
- CYB561D2 (cytochrome b561 family member D2)
- ANXA7 (annexin A7)
- TP53I3 (tumor protein p53 inducible protein 3)
- RP2 (RP2 activator of ARL3 GTPase)
- LIG4 (DNA ligase 4)
- CDKN1A (cyclin dependent kinase inhibitor 1A)
- PIN1 (peptidylprolyl cis/trans isomerase, NIMA-interacting 1)
- IL5RA (interleukin 5 receptor subunit alpha)
- HSPB3 (heat shock protein family B (small) member 3)
- CBX8 (chromobox 8)
- MPHOSPH6 (M-phase phosphoprotein 6)
- HCK (HCK proto-oncogene, Src family tyrosine kinase)
- RUFY3 (RUN and FYVE domain containing 3)
- PFN1 (profilin 1)
- ZFP64 (ZFP64 zinc finger protein)
- CKMT2 (creatine kinase, mitochondrial 2)
- ITSN1 (intersectin 1)
- QTRT1 (queuine tRNA-ribosyltransferase catalytic subunit 1)
- ANKRD24 (ankyrin repeat domain 24)
- CLMB (calcimembrin)
- ZNF24 (zinc finger protein 24)
- BRIX1 (biogenesis of ribosomes BRX1)
- UBE2I (ubiquitin conjugating enzyme E2 I)
- ANXA1 (annexin A1)
- AAGAB (alpha and gamma adaptin binding protein)
- CD247 (CD247 molecule)
- ORAI2 (ORAI calcium release-activated calcium modulator 2)
- HSPE1 (heat shock protein family E (Hsp10) member 1)
- SMN2 (survival of motor neuron 2, centromeric)
- ARL15 (ARF like GTPase 15)
- ANXA3 (annexin A3)
- PTPRS (protein tyrosine phosphatase receptor type S)
- GSTM4 (glutathione S-transferase mu 4)
- RCC1 (regulator of chromosome condensation 1)
- TRDMT1 (tRNA aspartic acid methyltransferase 1)
- PSMD2 (proteasome 26S subunit ubiquitin receptor, non-ATPase 2)
- SEPHS1 (selenophosphate synthetase 1)
- HMGB1 (high mobility group box 1)
- CETN3 (centrin 3)
- TMSB4X (thymosin beta 4 X-linked)
- CCL18 (C-C motif chemokine ligand 18)
- SAT1 (spermidine/spermine N1-acetyltransferase 1)
- RFC5 (replication factor C subunit 5)
- RAP1B (RAP1B, member of RAS oncogene family)
- UBQLN4 (ubiquilin 4)
- PAPSS1 (3'-phosphoadenosine 5'-phosphosulfate synthase 1)
- CDC42 (cell division cycle 42)
- ALDH2 (aldehyde dehydrogenase 2 family member)
- SULT1E1 (sulfotransferase family 1E member 1)
- FKBPL (FKBP prolyl isomerase like)
- MRPS12 (mitochondrial ribosomal protein S12)
- PSMD11 (proteasome 26S subunit, non-ATPase 11)
- ID2 (inhibitor of DNA binding 2)
- CD4 (CD4 molecule)
- UBE2B (ubiquitin conjugating enzyme E2 B)
- LUC7L2 (LUC7 like 2, pre-mRNA splicing factor)
- CKS2 (CDC28 protein kinase regulatory subunit 2)
- ARL3 (ARF like GTPase 3)
- S100A4 (S100 calcium binding protein A4)
- PPA1 (inorganic pyrophosphatase 1)
- MAPK10 (mitogen-activated protein kinase 10)
- LYN (LYN proto-oncogene, Src family tyrosine kinase)
- FXYD6 (FXYD domain containing ion transport regulator 6)
- S100A8 (S100 calcium binding protein A8)
- PHF10 (PHD finger protein 10)
- CDKN2C (cyclin dependent kinase inhibitor 2C)
- HLA-DQA1 (major histocompatibility complex, class II, DQ alpha 1)
- LAMA4 (laminin subunit alpha 4)
- PAFAH1B3 (platelet activating factor acetylhydrolase 1b catalytic subunit 3)
- LCK (LCK proto-oncogene, Src family tyrosine kinase)
- ARL4D (ARF like GTPase 4D)
- GUSBP1 (GUSB pseudogene 1)
- ERH (ERH mRNA splicing and mitosis factor)
- COX17 (cytochrome c oxidase copper chaperone COX17)
- CD3E (CD3 epsilon subunit of T-cell receptor complex)
- FYN (FYN proto-oncogene, Src family tyrosine kinase)
- TP53BP2 (tumor protein p53 binding protein 2)
- TK1 (thymidine kinase 1)
- PCDHA4 (protocadherin alpha 4)
- KDM1A (lysine demethylase 1A)
- ASH2L (ASH2 like, histone lysine methyltransferase complex subunit)
- RPA2 (replication protein A2)
- GIPC2 (GIPC PDZ domain containing family member 2)
- BTBD2 (BTB domain containing 2)
- ARL2 (ARF like GTPase 2)
- MAPK8IP2 (mitogen-activated protein kinase 8 interacting protein 2)
- GNAT1 (G protein subunit alpha transducin 1)
- TSC22D1 (TSC22 domain family member 1)

Link: http://www.ncbi.nlm.nih.gov/gene/9094
